skeletal system morphogenesis
Sus scrofa, Gene Ontology annotations

The process in which the anatomical structures of the skeleton are generated and organized.

Identifier: GO:0048705
Synonyms: skeletal morphogenesis
Parent terms: is a animal organ morphogenesis; part of skeletal system development
Child terms with annotated genes: cartilage condensation (3); embryonic skeletal system morphogenesis (29); bone trabecula formation (1); bone morphogenesis (25)
Aspect: biological process
Evidence codes: IBA biological aspect of ancestor; IEA electronic annotation

Genes annotated directly: involved in, IBA (7):
RFLNB, COL5A1, COL28A1, RFLNA, COL5A3, COL1A1, COL11A1

Genes annotated directly: involved in, IEA (6):
RAB33B TBX4 ANKRD11 HHIP LAMA5 FGFR2

Further genes annotated to more specific terms (55):
INPPL1, NEUROG1, FGFR3, HOXC9, FREM1, HOXB4, HOXC11, IRX5, LHX1, ATF2, MEF2C, HOXD9, HOXD11, WNT7A, HOXD3, SFRP4, HOXA9, HOXB3, PDGFRA, RARG, NIPBL, TWIST1, DYNC2I1, LOC102158609, CTNNB1,
MTHFD1L, TIFAB, HOXC4, LRP5, HOXA11, DLX5, HOXA1, FBN2, PHOSPHO1, MMP13, EIF4A3, OTOR, LTF, CYP26B1, NPR2, HOXD4, ALX1, HOXA3, IFITM5, OSR1, CER1, FOXC1, HOXA4, RAB23, DSCAML1,
HOXB9, ACTN3, SOX9, SOX11, NPPC
